Structure: reproductive tract
Species: Caenorhabditis elegans
Database: WormBase anatomy annotations
Identifier: WBbt:0005744
Parent terms: is a body region
Child terms with annotated genes: gonad (4681)
Further genes annotated only to more specific terms: 4680

Genes expressed here (3):
- egl-27 (Egg-laying defective protein 27;GATA-type domain-containing protein): WBPaper00041419
- swm-1 (Serine protease inhibitor swm-1): partial, WBPaper00055797
- aly-2 (Chromatin target of PRMT1 protein C-terminal domain-containing protein): WBPaper00041419
